Relations of Homo sapiens ZNF37BP in curated interaction databases, through Pathway Commons

ZNF37BP interacts with HNRNPH1 (BioGRID) [PMID 26760575].